Organism: Escherichia coli K-12
Source: Gene Ontology annotations
Aspect: molecular function
Evidence codes: IDA direct assay

Genes annotated directly (1):
- chaC: enables, IDA PMID:27913623

GO term: gamma-glutamylcyclotransferase activity
Catalysis of the reaction: (5-L-glutamyl)-L-amino acid = 5-oxoproline + L-amino acid.
Identifier: GO:0003839
Synonyms: (5-L-glutamyl)-L-amino-acid 5-glutamyltransferase (cyclizing); gamma-glutamyl-amino acid cyclotransferase activity; gamma-L-glutamylcyclotransferase activity; L-glutamic cyclase activity
Parent terms: is a amidine-lyase activity
